Apomorphine
Homo sapiens, Enrichr library IDG Drug Targets 2022

Set type: protein targets of a drug or compound
Resource: https://drugcentral.org/

Genes (32):
HTR2A ADRA2A OPRK1 HTR4 DRD4 ADRA2B HTR5A HTR1F HTR1B DRD2 DRD3 MDM2 HTR3B MPI HTR6 ADRA1B SIGMAR1 DRD1 HTR2C SLC22A1 OPRD1 ADRA2C HTR1A OPRM1 ADRA1D
HTR3A HTR7 HTR2B TRPA1 DRD5 ADRA1A HTR1D
